Organism: Homo sapiens
Source: Enrichr library Rare Diseases AutoRIF Gene Lists
Set type: genes associated with a disease
Resource: https://amp.pharm.mssm.edu/geneshot/

Genes (35):
MIP, PRKN, C3, SRI, MAK, MAL, TNF, JAG1, UBC, POMC, PALM, LAT, STRADA, MARS1, CTNS, TYR, TANK, FAH, SAG, HFE, FER, IL6, HGD, IL10, BID,
CD2, OTC, AIDA, SMO, BAD, GLI1, HLA-B, CAD, CD4, ASL

Set: Ochronosis
